# spermatogenic failure 30

Organism: Mus musculus
Source: Alliance of Genome Resources disease annotations
Evidence codes: IEA electronic annotation

A spermatogenic failure characterized by nonobstructive azoospermia or cryptozoospermia that has material basis in homozygous or compound heterozygous mutation in the TDRD9 gene on chromosome 14q32.33.

Associated genes (1):
- Tdrd9 (tudor domain containing 9): implicated via orthology, IEA based on TDRD9 (Hsa)

Identifier: DOID:0111913
Synonyms: SPGF30; TDRD9-RELATED CONDITION
Parent terms: is a autosomal recessive disease; is a spermatogenic failure
